# protein localization to nuclear envelope (GO:0090435)

Organism: Caenorhabditis elegans
Source: WormEnrichr library Coexpression Predicted GO Biological Process 2018
Set type: genes predicted for the term from their co-expression with genes already linked to it

Genes (180):
rga-3, hsr-9, apc-17, scc-2, patr-1, npp-15, mcd-1, rpa-1, lin-5, uba-2, srrt-1, crml-1, prp-8, sftb-1, teg-4, usp28, mut-7, psme-4, met-2, ergo-1, fcd-2, ran-2, cku-70, isw-1, swsn-2.2,
hcf-1, spd-5, scc-1, npp-14, mes-4, prmt-9, lmn-1, smgl-2, fzy-1, gon-4, hrde-1, parg-1, ddx-17, mel-28, npp-11, npp-8, zyg-9, nmy-2, pam-1, F25G6.9, tba-2, lin-13, him-17, sep-1, rnr-1,
npp-3, tpp-2, smc-4, ulp-2, pole-1, kle-2, slc-17.2, cpsf-1, soap-1, glp-1, tbcd-1, let-363, bmk-1, T16G12.6, npp-6, lin-35, slx-1, trr-1, mlh-1, apc-1, nop-1, hcp-2, dcr-1, knl-1, klp-19,
nfi-1, emb-5, K12D12.5, drh-3, cdk-1, par-4, ints-2, hat-1, gip-1, ctf-4, xpo-7, math-33, apr-1, mre-11, athp-2, atm-1, top-2, rod-1, mog-1, ubr-5, spt-16, wapl-1, cid-1, gld-3, lex-1,
icp-1, npp-21, prp-19, hcp-4, tlk-1, let-765, capg-1, rrf-1, zen-4, hcp-6, imb-3, ama-1, mcm-7, pash-1, ubq-1, rgr-1, eri-1, dna-2, orc-1, pig-1, ani-1, tftc-3, capg-2, dpy-28, cua-1,
him-1, gcn-2, dsh-2, mus-101, ect-2, lin-53, ccar-1, mcm-10, npp-5, msh-2, drp-1, egl-45, imb-2, skp-1, spt-5, rict-1, tim-1, sinh-1, phf-10, xpo-1, aspm-1, npp-10, plk-1, drsh-1, aptf-3,
atl-1, hira-1, rcor-1, scc-3, rrf-3, pold-1, let-711, msh-6, ifet-1, arid-1, cmtr-1, ints-1, mcm-4, efl-1, eftu-2, rpn-2, nasp-2, fcp-1, czw-1, zyg-12, htp-3, sin-3, spd-2, syf-3, hcp-1,
ari-1.3, mtr-4, wee-1.3, xpd-1, set-9
